Organism: Mus musculus
Source: miEAA, GO Annotations indirect mature

microRNAs (42):
- mmu-miR-103-3p
- mmu-miR-107-3p
- mmu-miR-1187
- mmu-miR-1192
- mmu-miR-1198-5p
- mmu-miR-124-3p
- mmu-miR-15a-5p
- mmu-miR-17-5p
- mmu-miR-181a-5p
- mmu-miR-1906
- mmu-miR-1949
- mmu-miR-19b-3p
- mmu-miR-204-5p
- mmu-miR-211-5p
- mmu-miR-214-3p
- mmu-miR-24-3p
- mmu-miR-26a-5p
- mmu-miR-297a-5p
- mmu-miR-297b-5p
- mmu-miR-297c-5p
- mmu-miR-340-5p
- mmu-miR-3473c
- mmu-miR-377-3p
- mmu-miR-425-5p
- mmu-miR-466a-5p
- mmu-miR-466d-5p
- mmu-miR-466e-5p
- mmu-miR-466i-5p
- mmu-miR-466k
- mmu-miR-466l-5p
- mmu-miR-466p-5p
- mmu-miR-489-3p
- mmu-miR-495-3p
- mmu-miR-511-3p
- mmu-miR-541-5p
- mmu-miR-667-3p
- mmu-miR-669f-3p
- mmu-miR-712-5p
- mmu-miR-758-3p
- mmu-miR-761
- mmu-miR-7b-5p
- mmu-miR-9-5p

microRNA set: proton transmembrane transport (GO:1902600)
